# PBIT

Organism: Homo sapiens
Source: Probes & Drugs

Targets (29):
- ALDH1A1 (aldehyde dehydrogenase 1 family member A1): biochemical pActivity 5.0
- ALOX12 (arachidonate 12-lipoxygenase, 12S type): biochemical pActivity 5.1
- AMPC: biochemical pActivity 4.25
- APOBEC3G (apolipoprotein B mRNA editing enzyme catalytic subunit 3G): biochemical pActivity 4.74
- CASP3 (caspase 3): biochemical pActivity 6.33
- FBXO3 (F-box protein 3): biochemical pActivity 4.9
- FFP: biochemical pActivity 5.9
- HPGD (15-hydroxyprostaglandin dehydrogenase): biochemical pActivity 6.22
- KDM4E (lysine demethylase 4E): biochemical pActivity 4.55
- KDM5A (lysine demethylase 5A): inhibitor; biochemical pActivity 5.22
- KDM5B (lysine demethylase 5B): inhibitor; biochemical pActivity 5.52
- KDM5C (lysine demethylase 5C): inhibitor; biochemical pActivity 5.31
- M18AAP: biochemical pActivity 5.9
- MAPT (microtubule associated protein tau): biochemical pActivity 4.53
- MPI (mannose phosphate isomerase): biochemical pActivity 5.22
- NPC1 (NPC intracellular cholesterol transporter 1): biochemical pActivity 5.25
- NPSR1 (neuropeptide S receptor 1): biochemical pActivity 4.9
- PHKA2 (phosphorylase kinase regulatory subunit alpha 2): biochemical pActivity 4.7
- PHOSPHO1 (phosphoethanolamine/phosphocholine phosphatase 1): biochemical pActivity 5.89
- PKM (pyruvate kinase M1/2): biochemical pActivity 4.4
- PMM2 (phosphomannomutase 2): biochemical pActivity 4.42
- RAB9A (RAB9A, member RAS oncogene family): biochemical pActivity 5.2
- REP: biochemical pActivity 6.48
- RORC (RAR related orphan receptor C): biochemical pActivity 5.55
- SKA: biochemical pActivity 5.89
- SMN1 (survival of motor neuron 1, telomeric): biochemical pActivity 4.45
- TB10.70.5800: biochemical pActivity 5.58
- TGR: biochemical pActivity 4.25
- TP53 (tumor protein p53): biochemical pActivity 4.53
